Organism: Homo sapiens
Source: ChEA3 tissue library, lymphatic
Content: genes co-expressed with the factor in samples of this tissue

Co-expressed genes (300):
LRRC24, ZSCAN20, AXIN1, DHRS13, ACTR5, CNNM3, CTD-2369P2.10, UBR2, ZNF17, LDB1, TDRD7, LIX1L, KRABD3, RP11-292B8.2, TMCO6, FXR2, SGSM1, ZNF446, MTA2, YPEL1, NHEJ1, GAPDHP59, LA16C-431H6.6, POLR3E, ATG16L1,
SPATA32, B3GALNT2, RP11-506B6.7, C8orf58, ZNF212, PTDSS1, RPL5P30, UNC45B, MAP3K3, STK32C, SLC10A2, FBXO28, CATSPERH, RP11-271C24.3, ACOXL, RP11-45M22.4, FANCE, NFRKB, MED23, ELOCP19, RPUSD4, NOM1, TRNAU1AP, RP11-320P11.1, SCFD2,
ZNF222, PROX2, LSM11, ZNF71, IPPK, PTPN23, RP11-326A13.3, RP11-1060J15.3, NEFM, LMTK3, RP11-709A23.2, DYNLL1P2, AL590762.10, BCLAF1P1, METTL9, LRRC23, FUZ, FGFBP3, POLHP1, CDAN1, ANKS6, LRRC56, FOXO3B, MTND4LP7, ZFP82,
RP11-797H7.1, PPP1R3F, TNIP3, DALRD3, C4orf17, ZNF707, HEXIM2, RP3-366N23.4, KCTD9P4, CUBN, AP1B1P1, PRMT2, RP11-302M6.4, PNPLA6, B3GLCT, WDCP, B3GNT4, ZNF747, NUP88, PCID2, TUBB3P1, CNGB1, INO80B, VCP, CTB-179I1.2,
RANGAP1, ACAP1, RP11-173A6.2, TRMT2B, CLLU1, CROCCP5, TRBV18, COX6CP17, COX6B1P5, CIDECP1, RP11-330L19.2, ANKZF1, ZNF76, MTCO3P44, CDCA4P1, ZNF530, SNRPCP4, ALX4, ATP5PBP1, PCDHGB9P, AC005154.8, ZNF852, SPMIP8, PRDM8, HNRNPA1P35,
ZNF517, RPS15AP16, RPS3AP12, FNDC7, RP11-430L17.1, DPRXP4, C1orf50, GJD4, TRAV16, C7orf25, POLR3D, RNF25, RP11-55K22.2, INTS8, ANKRD23, RP11-349G13.1, RP11-269G24.7, RPL13P6, NRBP1, NT5CP1, PTCD3, STIMATE-MUSTN1, CEMIP2, SH3GL1P3, MON1A,
GFI1B, CDK8, P2RX4, RP11-101B14.1, RP11-289A15.1, RP11-17P16.2, DDX24, RPL7P17, MCF2, RP11-365D9.1, TRBV7-5, RP11-382D8.3, RP11-769N21.2, KRT8P23, ANKRD31, RP11-568G11.5, MTND5P25, KCNJ9, RP11-662B19.1, DDX11L5, RP11-330M2.3, AC008074.1, NDUFB4P3, TRPC4AP, ZNF777,
FMO8P, NUP93, AC069542.1, HCFC2, RP11-101B14.4, BNIP5, RPL13P4, AMD1P3, EFHB, GFOD2, RPL23AP23, DCAKD, SLC9A8, SNIP1, RPL21P136, IGBP1P1, MARK2P9, RP4-800M22.2, RP11-611O2.2, CEACAMP3, RP11-231P20.6, ZNF250, ZBTB14, SLC35D2, VN1R65P,
RPL12P21, FRG2C, NPM1P26, HNRNPA1P50, ZPLD1, PCYOX1L, TIMM10B, NIPAL3, LYG1, EML5, AC125238.2, RAD51AP1P1, TRAV8-2, VPS26BP1, PTPRO, DUXAP7, ANKRD27, RP1-130L23.1, RP11-317B17.4, CLEC4GP1, ZNF792, FCF1P7, AC073476.1, YRDCP1, MTND2P19,
CHST7, PRELID2, QRFP, LEMD3, DHX40, OR4D10, RP11-820K3.4, OPN1LW, CTD-2083E4.5, RP3-425P12.4, ALOX12B, CACNB1, ZNF35, RPL23AP55, PRPF4, IQCF3, CRELD2, MATK, TDP1, SMR3B, TRAV8-1, XPNPEP2, RGS14, ARPC4-TTLL3, WIPI1,
RP11-479I16.2, LRRC72, MUTYH, GALK1, KAT8, ZSWIM5, RP11-343C2.11, IGKV7-3, RP11-697E2.7, RP11-568K15.2, ZNF775, KIF3C, RPS16, CR1L, GOLGA2P4, NUTM1, MTND5P33, FAF2P1, CDK5RAP1, CTD-2501B8.1, FABP2, MTCO1P4, DDX11L8, RPS6KA3, ACBD5,
SAMD3, RP11-136I13.2, MTCO3P23, NPC1, APOBEC3H, PDE4B, ARB2BP, PDLIM1P4, NFKBIA, DPY19L2P5, AC007899.3, PUS7, ATP5MF-PTCD1, ZNF696, RP11-405L18.4, ZFYVE26, RP11-330C7.4, PLCG1, DDX23, RNF215, GRIN2C, TMEM39B, AC008759.1, AC007919.19, CDKL1

Transcription factor: ZNF74 (zinc finger protein 74)
